brown fat cell differentiation
Xenopus laevis, Gene Ontology annotations

The process in which a relatively unspecialized cell acquires specialized features of a brown adipocyte, an animal connective tissue cell involved in adaptive thermogenesis. Brown adipocytes contain multiple small droplets of triglycerides and a high number of mitochondria.

Identifier: GO:0050873
Synonyms: brown adipocyte cell differentiation; brown adipocyte differentiation
Parent terms: is a fat cell differentiation
Aspect: biological process
Evidence codes: ISS sequence or structural similarity

Genes annotated directly (1):
- metrnl.L (meteorin, glial cell differentiation regulator-like L homeolog): acts upstream of or within, ISS
